LINC01587
Homo sapiens, Enrichr library lncHUB lncRNA Co-Expression

Set type: genes whose expression correlates most with the named gene across public RNA-seq samples
Resource: https://amp.pharm.mssm.edu/lnchub/

Genes (100):
- PHOX2B (paired like homeobox 2B)
- INSR (insulin receptor)
- RGS5 (regulator of G protein signaling 5)
- PHKA2 (phosphorylase kinase regulatory subunit alpha 2)
- TMEM140 (transmembrane protein 140)
- SLC22A2 (solute carrier family 22 member 2)
- ADGRL4 (adhesion G protein-coupled receptor L4)
- SEC14L6 (SEC14 like lipid binding 6)
- FBXO17 (F-box protein 17)
- CFAP96 (cilia and flagella associated protein 96)
- SEMA5B (semaphorin 5B)
- GUCY1B1 (guanylate cyclase 1 soluble subunit beta 1)
- RBP5 (retinol binding protein 5)
- GPR4 (G protein-coupled receptor 4)
- COXFA4L2 (cytochrome c oxidase hypoxia associated subunit FA4L2)
- ANGPTL4 (angiopoietin like 4)
- CMC4 (C-X9-C motif containing 4)
- NRIP2 (nuclear receptor interacting protein 2)
- TMEM176A (transmembrane protein 176A)
- NNMT (nicotinamide N-methyltransferase)
- HPCAL1 (hippocalcin like 1)
- AGBL3 (AGBL carboxypeptidase 3)
- FLT1 (fms related receptor tyrosine kinase 1)
- ASPA (aspartoacylase)
- TM4SF18 (transmembrane 4 L six family member 18)
- GAL3ST1 (galactose-3-O-sulfotransferase 1)
- PLVAP (plasmalemma vesicle associated protein)
- GALNT14 (polypeptide N-acetylgalactosaminyltransferase 14)
- NRP1 (neuropilin 1)
- TNIP1 (TNFAIP3 interacting protein 1)
- FABP6 (fatty acid binding protein 6)
- SLC3A1 (solute carrier family 3 member 1)
- HILPDA (hypoxia inducible lipid droplet associated)
- TSPAN12 (tetraspanin 12)
- SLC6A3 (solute carrier family 6 member 3)
- SLC47A1 (solute carrier family 47 member 1)
- EXOC3L2 (exocyst complex component 3 like 2)
- TPBGL (trophoblast glycoprotein like)
- VCAM1 (vascular cell adhesion molecule 1)
- SYNPO (synaptopodin)
- CDK18 (cyclin dependent kinase 18)
- NOL3 (nucleolar protein 3)
- DARS1 (aspartyl-tRNA synthetase 1)
- KRABD3 (KRAB domain containing 3)
- COL23A1 (collagen type XXIII alpha 1 chain)
- GLRX (glutaredoxin)
- SLC28A1 (solute carrier family 28 member 1)
- POFUT4 (protein O-fucosyltransferase 4)
- VKORC1 (vitamin K epoxide reductase complex subunit 1)
- ESM1 (endothelial cell specific molecule 1)
- SLC2A5 (solute carrier family 2 member 5)
- ENPEP (glutamyl aminopeptidase)
- LEPROTL1 (leptin receptor overlapping transcript like 1)
- CLEC18B (C-type lectin domain family 18 member B)
- SLC37A4 (solute carrier family 37 member 4)
- BNIP3 (BCL2 interacting protein 3)
- SLC15A4 (solute carrier family 15 member 4)
- SPAG4 (sperm associated antigen 4)
- TCN2 (transcobalamin 2)
- FBXO16 (F-box protein 16)
- EGLN3 (egl-9 family hypoxia inducible factor 3)
- JAKMIP1 (janus kinase and microtubule interacting protein 1)
- CLEC18A (C-type lectin domain family 18 member A)
- BNIP3L (BCL2 interacting protein 3 like)
- KISS1R (KISS1 receptor)
- PFKP (phosphofructokinase, platelet)
- GRB10 (growth factor receptor bound protein 10)
- ANGPT2 (angiopoietin 2)
- FBXL5 (F-box and leucine rich repeat protein 5)
- ENPP3 (ectonucleotide pyrophosphatase/phosphodiesterase 3)
- ADM (adrenomedullin)
- PNCK (pregnancy up-regulated nonubiquitous CaM kinase)
- INSIG2 (insulin induced gene 2)
- NOTCH4 (notch receptor 4)
- DLL4 (delta like canonical Notch ligand 4)
- TMCC1 (transmembrane and coiled-coil domain family 1)
- TMEM37 (transmembrane protein 37)
- ACAD11 (acyl-CoA dehydrogenase family member 11)
- SLC6A13 (solute carrier family 6 member 13)
- PLIN2 (perilipin 2)
- NPHP3-ACAD11 (NPHP3-ACAD11 readthrough (NMD candidate))
- PREPL (prolyl endopeptidase like)
- CLEC18C (C-type lectin domain family 18 member C)
- GNG8 (G protein subunit gamma 8)
- ALPK2 (alpha kinase 2)
- TAL2 (TAL bHLH transcription factor 2)
- CD70 (CD70 molecule)
- TLR3 (toll like receptor 3)
- EPO (erythropoietin)
- C19orf67 (chromosome 19 open reading frame 67)
- ZNF395 (zinc finger protein 395)
- KIAA1614 (KIAA1614)
- MYOCOS (myocilin opposite strand)
- FAM149A (family with sequence similarity 149 member A)
- SMPDL3A (sphingomyelin phosphodiesterase acid like 3A)
- ADSS1 (adenylosuccinate synthase 1)
- PPDPFL (pancreatic progenitor cell differentiation and proliferation factor like)
- ABLIM3 (actin binding LIM protein family member 3)
- MTCP1 (mature T cell proliferation 1)
- SLC32A1 (solute carrier family 32 member 1)
